Phenotype: loss of viability following cellular response to pheromone
Species: Schizosaccharomyces pombe
Database: PomBase single-locus phenotype annotations
Description: A cell population phenotype in which a smaller than normal proportion of cells in the population remains viable after exposure to a pheromone.
Identifier: FYPO:0006537
Synonyms: decreased viability following cellular response to pheromone; loss of cell population viability following cellular response to pheromone; loss of viability following pheromone exposure; loss of viability upon cellular response to pheromone
Parent terms: is a abnormal phenotype; is a cell population viability

Genes whose perturbation gives this phenotype (2):
- gap1 (GTPase-activating protein Gap1): gap1delta (deletion, cell growth assay) PMID:24147005
- ras1 (GTPase Ras1): ras1-val17 (amino_acid_mutation, Not assayed or wild type, cell growth assay) PMID:24147005; ras1-Q66L (amino_acid_mutation, Not assayed or wild type, cell growth assay) PMID:24147005
